absent midbrain
Mus musculus, Mouse Genome Informatics, Mammalian Phenotype annotations of single-gene genotypes

absence of the brain region derived from the middle of the three cerebral vesicles of the embryo; this region controls sensory and motor functions in the adult, including eye movement and coordination of auditory and visual reflexes

Identifier: MP:0012087
Synonyms: absent mesencephalon; mesencephalon agenesis; midbrain agenesis; missing mesencephalon; missing midbrain
Parent terms: is a abnormal midbrain morphology

Genes whose perturbation gives this phenotype (7):
- Aktip (AKT interacting protein): Fts/Fts PMID:7956835
- Apc (APC, WNT signaling pathway regulator): Apc<tm3Mmt>/Apc<tm3Mmt> PMID:12645927; Apc<Min>/Apc<tm1Tno> PMID:20084116; Apc<tm1.1Tno>/Apc<tm1Tno> PMID:20084116
- Wnt1 (WNT family member 1): Wnt1<tm1Brd>/Wnt1<tm1Brd> PMID:2205396; Wnt1<tm1Amc>/Wnt1<tm1Amc> PMID:9441669
- Otx2 (orthodenticle homeobox 2): Otx2<tm1Sla>/Otx2<tm1Sla> PMID:8565836; Otx2<tm1Sia>/Otx2<tm1Sia> PMID:7590242; Otx2<tm1Pas>/Otx2<tm1Pas> PMID:7588062; 4 more
- Nodal (nodal growth differentiation factor): Nodal<TgR(MPSVNeo)413.dRob>/Nodal<tm4Rob> PMID:12842913
- Ssbp3 (single-stranded DNA binding protein 3): Ssbp3<Gt(XB276)Byg>/Ssbp3<Gt(XB276)Byg> PMID:16864769
- Lhx1 (LIM homeobox protein 1): Lhx1<tm1Bhr>/Lhx1<tm1Bhr> PMID:7700351; Lhx1<tm3.1Bhr>/Lhx1<tm3.1Bhr> PMID:10862151
